Organism: Caenorhabditis elegans
Source: WormBase anatomy annotations

Genes expressed here (29):
- ceh-34 (Homeobox protein ceh-34): WBPaper00037049; WBPaper00060123 | enriched, WBPaper00061651; WBPaper00065841
- cho-1 (High-affinity choline transporter 1): WBPaper00049020; WBPaper00060815 | enriched, WBPaper00061651; WBPaper00065841
- dbl-1 (Protein dbl-1): WBPaper00003401 | enriched, WBPaper00065841
- ddn-1 (Protein containing ALS2cr12 (ALS2CR12) signature): WBPaper00053550
- dop-5 (G-protein coupled receptors family 1 profile domain-containing protein): WBPaper00050525 | enriched, WBPaper00065841
- exc-7 (RRM domain-containing protein): WBPaper00058767 | enriched, WBPaper00061651; WBPaper00065841
- fax-1 (Nuclear hormone receptor family member fax-1): WBPaper00003941
- flp-1 (SQPNFLRF-amide): WBPaper00024197
- flp-13 (SPSAVPLIRF-amide): WBPaper00024197; WBPaper00030839; WBPaper00060815 | enriched, WBPaper00065841
- flp-17 (FMRF-Like Peptide): WBPaper00024197
- glr-8 (Ionotropic glutamate receptor L-glutamate and glycine-binding domain-containing protein): WBPaper00004567; WBPaper00060815
- gpa-2 (Guanine nucleotide-binding protein alpha-2 subunit): WBPaper00002707
- gpla-1 (Bursicon): WBPaper00035174; WBPaper00062670; WBPaper00065640 | enriched, WBPaper00061651; WBPaper00065841
- irx-1 (Putative iroquois-class homeodomain protein irx-1): WBPaper00060123 | enriched, WBPaper00065841
- kal-1 (WAP-type 'four-disulfide core): WBPaper00004727; WBPaper00005236 | enriched, WBPaper00065841
- lim-7 (LIM/homeobox protein lim-7): WBPaper00060123 | enriched, WBPaper00061651; WBPaper00065841
- lin-41 (Protein lin-41): WBPaper00061922
- lite-1 (High-energy light unresponsive protein 1): WBPaper00046411 | enriched, WBPaper00065841
- ntc-1 (Nematocin): WBPaper00041683; WBPaper00041684
- rig-6 (Contactin rig-6): WBPaper00033047
- ser-7 (G-protein coupled receptors family 1 profile domain-containing protein): WBPaper00026843 | enriched, WBPaper00061651; WBPaper00065841
- tbx-2 (T-box protein 2): WBPaper00006381
- trh-1 (THR-like peptide hormone): WBPaper00051195 | enriched, WBPaper00061651; WBPaper00065841
- unc-17 (Vesicular acetylcholine transporter unc-17): WBPaper00049020
- unc-53 (Adapter protein unc-53;Calponin-homology (CH) domain-containing protein): WBPaper00005353 | enriched, WBPaper00061651
- unc-9 (Innexin;Innexin unc-9): WBPaper00034741
- vab-15 (Homeobox protein vab-15): WBPaper00029055; WBPaper00060123 | enriched, WBPaper00065841
- xrn-2 (5'-3' exoribonuclease 2 homolog): WBPaper00026763
- zag-1 (Zinc finger E-box-binding homeobox protein zag-1): WBPaper00055360; WBPaper00060123 | enriched, WBPaper00065841

Genes expressed here: WBPaper00060123 (13):
ceh-58, ceh-21, ceh-74, ceh-38, ceh-89, ceh-100, ceh-44, ceh-30, ceh-41, ceh-39, ceh-48, ceh-82, ceh-88

Genes expressed here: enriched, WBPaper00061651 (39):
drap-1, lin-42, mdt-26, K02F2.5, aip-1, unc-119, W05H12.1, rab-3, his-72, F46A8.13, snt-1, pugs-6, rplp-0, pan-1, hsp-90, mbf-1, hsp-16.41, ubq-1, twk-43, rpl-10L, unc-54, F38B7.3, xbp-1, T28D9.1, hsp-4,
dpy-20, hsp-16.2, rrn-3.1, C30E1.9, anc-1, tos-1, plc-1, sars-1, mfsd-6, hsp-16.11, dap-1, ZK792.7, Y72A10A.1, twf-2

Genes expressed here: enriched, WBPaper00061651; WBPaper00065841 (34):
- twk-46 (Two pore potassium channel protein sup-9)
- Y38H6C.20 (Protein kinase domain-containing protein)
- sng-1 (Synaptogyrin homolog 1)
- nssp-74 (DUF19 domain-containing protein)
- cwn-2 (Protein Wnt-2)
- F53A2.1 (DUF19 domain-containing protein)
- F14B6.2 (Lactamase_B domain-containing protein)
- F28E10.1 (BZIP_Maf domain-containing protein;Flocculation protein FLO11-like;IF rod domain-containing protein;Muscle M-line assembly protein unc-89;Titin;Titin-like;Transposase)
- dig-1 (Mesocentin)
- nssp-57 (TransThyretin-Related family domain)
- cka-2 (Choline kinase A2)
- ast-1 (Transcription factor ast-1)
- nssp-41 (MS Related Protein)
- kin-36 (Protein kinase domain-containing protein)
- cyk-1 (WAPL domain-containing protein)
- nssp-5 (uncharacterized protein)
- srx-45 (Serpentine receptor class X 45)
- F32D8.15 (Anti-sigma factor)
- dhrr-1 (G_PROTEIN_RECEP_F2_4 domain-containing protein)
- F28C6.5 (Amelotin)
- eya-1 (Protein phosphatase eya-1)
- flp-28 (FMRF-Like Peptide)
- gpx-1 (Glutathione peroxidase 1)
- ugt-50 (Putative UDP-glucuronosyltransferase ugt-50;UDP-glucuronosyltransferase;glucuronosyltransferase)
- ssp-28 (Saposin B-type domain-containing protein)
- Y37A1A.3 (Major facilitator superfamily (MFS) profile domain-containing protein)
- degt-1 (Acid-sensing ion channel 1)
- nssp-65 (Activin_recp domain-containing protein)
- unc-41 (Putative stoned B-like protein)
- K11H3.5 (uncharacterized protein)
- F45E12.6 (Neuropeptide-Like Protein)
- twk-9 (Potassium channel domain-containing protein;TWiK family of potassium channels protein 9)
- clec-166 (C-type lectin domain-containing protein)
- trp-2 (Transient receptor ion channel domain-containing protein)

Genes expressed here: enriched, WBPaper00065841 (151):
acbp-7, acy-2, arrd-3, arrd-5, B0034.5, bus-19, C08B6.6, C08G9.2, C09F12.3, C10C6.7, C25B8.8, C28D4.11, C28D4.4, C28D4.5, C28D4.8, C30H6.5, C34B4.3, C35E7.5, C41G7.13, C44H4.8, C48D1.5, C50F4.1, C50F4.9, C54D10.5, cbn-1,
CD4.1, cgef-1, clec-175, cnc-10, coa-4, col-76, D1081.4, daf-38, dct-16, dgk-3, dhs-17, dsl-3, duo-1, E04F6.10, eat-4, efn-4, exc-9, F07H5.7, F08F3.1, F09B9.5, F13D2.1, F14F7.4, F16F9.1, F19C7.8, F23H12.3,
F26E4.3, F26E4.4, F32D1.3, F35H12.1, F38B6.6, F53G12.9, F54F12.2, F54G2.1, F55D12.5, fbxb-88, frpr-18, glb-27, gpa-1, H12I13.1, H14E04.2, H35B03.1, hlb-1, hmp-2, hot-8, htrl-1, iglr-3, K03A1.4, kcnl-1, kcnl-4, klu-1,
kvs-2, kvs-3, lev-10, lgc-13, lgc-30, linc-152, lron-12, lron-15, M176.9, mgl-3, mig-39, mpk-1, mtq-2, nhr-136, nhr-275, nlp-59, nlp-62, nlp-68, nlp-80, npr-28, npr-29, npr-6, nssp-20, nssp-32, pbo-1,
pqn-36, prx-5, R07B1.11, R13H4.7, rga-4, rhgf-1, sdz-14, sft-1, sgcb-1, shl-1, shw-1, slc-25A51, slt-1, srbc-18, srbc-19, sre-23, srsx-17, srsy-2, srv-7, srxa-18, srxa-19, ssu-2, stn-1, T03G11.10, T10E9.5,
T11F9.1, T14G11.4, T19C3.5, T22F3.10, T26H10.6, tiam-1, twk-42, unc-95, vha-7, W03F9.4, W04C9.5, Y102E9.6, Y38H6C.18, Y46E12BL.8, Y47G6A.13, Y48C3A.5, Y49F6B.8, Y53F4B.12, Y66D12A.24, Y9C9A.13, ZC8.6, zchc-1A, zipt-17, ZK1320.13, ZK265.7,
ztf-11

Structure: M5 neuron
Neuron class of one pharyngeal motorneuron.
Identifier: WBbt:0004465
Parent terms: is a pharyngeal motor neuron; is a cholinergic neuron; part of terminal bulb
